Set: PROCAINAMIDE HYDROCHLORIDE
Species: Homo sapiens
Database: Harmonizome dataset DGIdb Drug Targets 2026
Link: https://dgidb.org/results?searchType=drug&searchTerms=PROCAINAMIDE HYDROCHLORIDE
Set type: drug
Association: protein-drug associations by data aggregation and curation
Measurement: association by data aggregation

Genes (10):
SCN7A, SCN11A, SCN3A, SCN4A, SCN2A, SCN8A, SCN1A, SCN10A, SCN9A, SCN5A
